# Subcapsular Dendritic Cell - Spleen

Organism: Homo sapiens
Source: Enrichr library HuBMAP ASCTplusB augmented 2022
Set type: marker genes of a cell type
Resource: https://hubmapconsortium.github.io/ccf-asct-reporter/

Genes (103):
- ANKRD37 (ankyrin repeat domain 37)
- ANKRD42 (ankyrin repeat domain 42)
- ARL4A (ARF like GTPase 4A)
- ARL5B (ARF like GTPase 5B)
- ARSB (arylsulfatase B)
- ATF3 (activating transcription factor 3)
- BCAS2 (BCAS2 pre-mRNA processing factor)
- BCL2A1 (BCL2 related protein A1)
- BCL2L2 (BCL2 like 2)
- BIRC3 (baculoviral IAP repeat containing 3)
- C11orf24 (chromosome 11 open reading frame 24)
- CASP9 (caspase 9)
- CCDC117 (coiled-coil domain containing 117)
- CCDC126 (coiled-coil domain containing 126)
- CD52 (CD52 molecule)
- CD69 (CD69 molecule)
- CD83 (CD83 molecule)
- CDCP1 (CUB domain containing protein 1)
- CDKN1A (cyclin dependent kinase inhibitor 1A)
- CGRRF1 (cell growth regulator with ring finger domain 1)
- CREM (cAMP responsive element modulator)
- CSRNP1 (cysteine and serine rich nuclear protein 1)
- CTSH (cathepsin H)
- CYTIP (cytohesin 1 interacting protein)
- DDX59 (DEAD-box helicase 59)
- DNAAF2 (dynein axonemal assembly factor 2)
- DNAJB4 (DnaJ heat shock protein family (Hsp40) member B4)
- DUSP22 (dual specificity phosphatase 22)
- DYNLT3 (dynein light chain Tctex-type 3)
- EAF2 (ELL associated factor 2)
- EOLA1 (endothelium and lymphocyte associated ASCH domain 1)
- FAM120AOS (family with sequence similarity 120 member A opposite strand)
- GADD45B (growth arrest and DNA damage inducible beta)
- GLA (galactosidase alpha)
- GLIPR1 (GLI pathogenesis related 1)
- GPATCH11 (G-patch domain containing 11)
- GPR183 (G protein-coupled receptor 183)
- GSKIP (GSK3B interacting protein)
- H3-3B (H3.3 histone B)
- HPS5 (HPS5 biogenesis of lysosomal organelles complex 2 subunit 2)
- HSD3B7 (hydroxy-delta-5-steroid dehydrogenase, 3 beta- and steroid delta-isomerase 7)
- HSPA13 (heat shock protein family A (Hsp70) member 13)
- IDI1 (isopentenyl-diphosphate delta isomerase 1)
- IDNK (IDNK gluconokinase)
- IER3 (immediate early response 3)
- IL23A (interleukin 23 subunit alpha)
- IL3RA (interleukin 3 receptor subunit alpha)
- IPMK (inositol polyphosphate multikinase)
- IRAK2 (interleukin 1 receptor associated kinase 2)
- ITGAX (integrin subunit alpha X)
- KBTBD8 (kelch repeat and BTB domain containing 8)
- KLF6 (KLF transcription factor 6)
- LAPTM5 (lysosomal protein transmembrane 5)
- LYPLAL1 (lysophospholipase like 1)
- MAP3K8 (mitogen-activated protein kinase kinase kinase 8)
- MINDY1 (MINDY lysine 48 deubiquitinase 1)
- NAF1 (nuclear assembly factor 1 ribonucleoprotein)
- NEIL2 (nei like DNA glycosylase 2)
- NFKBIA (NFKB inhibitor alpha)
- NFKBID (NFKB inhibitor delta)
- NFKBIE (NFKB inhibitor epsilon)
- NFKBIZ (NFKB inhibitor zeta)
- NR4A2 (nuclear receptor subfamily 4 group A member 2)
- OTUD1 (OTU deubiquitinase 1)
- PDSS2 (decaprenyl diphosphate synthase subunit 2)
- PELI1 (pellino E3 ubiquitin protein ligase 1)
- PI4K2B (phosphatidylinositol 4-kinase type 2 beta)
- PLEKHF2 (pleckstrin homology and FYVE domain containing 2)
- PMAIP1 (phorbol-12-myristate-13-acetate-induced protein 1)
- PPP1R15A (protein phosphatase 1 regulatory subunit 15A)
- PRNP (prion protein (Kanno blood group))
- RGS1 (regulator of G protein signaling 1)
- RNF139 (ring finger protein 139)
- SBDS (SBDS ribosome maturation factor)
- SC5D (sterol-C5-desaturase)
- SELENOK (selenoprotein K)
- SERTAD1 (SERTA domain containing 1)
- SFR1 (SWI5 dependent homologous recombination repair protein 1)
- SGPP1 (sphingosine-1-phosphate phosphatase 1)
- SLC25A43 (solute carrier family 25 member 43)
- SLC2A3 (solute carrier family 2 member 3)
- SLC36A4 (solute carrier family 36 member 4)
- SLC67A2 (solute carrier family 67 member 2)
- SLFN12 (schlafen family member 12)
- SMIM20 (small integral membrane protein 20)
- SP110 (SP110 nuclear body protein)
- SPAG1 (sperm associated antigen 1)
- STK17B (serine/threonine kinase 17b)
- STX7 (syntaxin 7)
- SURF1 (SURF1 cytochrome c oxidase assembly factor)
- TIGD7 (tigger transposable element derived 7)
- TNFRSF10A (TNF receptor superfamily member 10a)
- TNFRSF10B (TNF receptor superfamily member 10b)
- TRAPPC2B (trafficking protein particle complex subunit 2B)
- TRIM34 (tripartite motif containing 34)
- TRIM61 (tripartite motif containing 61)
- UVRAG (UV radiation resistance associated)
- YPEL5 (yippee like 5)
- ZC3H12A (zinc finger CCCH-type containing 12A)
- ZFAND2A (zinc finger AN1-type containing 2A)
- ZFAND4 (zinc finger AN1-type containing 4)
- ZMYM1 (zinc finger MYM-type containing 1)
- ZNF354A (zinc finger protein 354A)
